# MTERF1 (mitochondrial transcription termination factor 1)

Organism: Homo sapiens
Source: ChEA3 tissue library, muscle
Content: genes co-expressed with the factor in samples of this tissue

Co-expressed genes (299):
WDR89, PGGT1B, SMIM8, LLPH, ZNF569, TMEM161B, RXYLT1, ZNF701, FBXL13, DNAAF4, DUSP19, FRG1HP, NOL10, CDC40, SETMAR, ZBTB35, KIF27, ZNF649, ERCC8, KRABD5, NKAPP1, LINS1, HAUS2, CYP4F11, PPHLN1,
SLC38A6, MED6, IFT38, IQCH, CC2D2B, ZNF525, AC093642.5, EDRF1, RP11-113D6.10, ZNF529, ATP6AP1L, ZNF583, ERCC4, CHRM5, POLK, SUGT1, ERVK3-1, OAZ3, MCPH1, TYW3, FAM151B, ZNF613, MTHFD2L, ZNF564, CCDC91,
ZNF14, CCDC66, WDR5B, FBXO25, DUXAP9, FAM204A, MRPL42, UBXN8, ZNF23, GCC2, PRPF18, ZNF267, INIP, GTPBP10, METTL6, RP11-504P24.3, RSRC1, SUGT1P3, ZNF605, GTF2H2, CASP8AP2, MNAT1, CCDC146, THAP5, ZNF345,
POLR1HASP, ZNF121, RRN3P1, DNAI4, SNX18P3, TUNAR, AK9, TRNT1, POFUT3, RUFY2, TPTEP1, MOSMO, ZNF717, ZNF461, CCDC171, NSUN6, STXBP4, ZNF487, ZNF790, BP-2189O9.2, ZNF736, SRFBP1, KIAA0825, EIF4E, PLEKHA3,
ZNF573, DHX29, FAM227B, DLEU1, CEP162, CFL1P1, CH17-472G23.2, BCLAF3, EFCAB11, YIPF6, ZNF140, TYW5, PUS10, PUS7L, ZNF626, C3orf38, ZNF585A, DDX52, ZNF571, CCDC32, WRN, KRIT1, ZNF433, ALG1L2, RBM48,
GTF2H2C, BBIP1, ZNF518A, CDKL3, PIK3C3, FERRY3, ALG10, BP-21264C1.1, ZNF780A, THUMPD3, RP11-15B24.5, ZNF773, THAP6, ORC3, HEMK2, HLA-L, AMY1B, ERCC6L2, CREB1, ZNF765, ZNF480, ZNF81, TTC5, DGCR5, AC002429.5,
USP8, SLC35F4, PARGP1, CCDC186, ANGEL2, CEP57L1, ZNF441, MACC1, RP11-815J4.6, SLC25A51, STX17, USP3, USP45, PRR4, NOC3L, UBE2W, ZNF766, QTRT2, SHQ1, ZNF350, HLA-DPB2, RP11-111F5.5, GVQW1, SLC35A3, ANKRD20A5P,
CPSF2, LINC00680, HYCC2, MMAA, PALB2, UTP23, CNOT2, NAPG, SPOPL, CCDC144BP, RBM4B, LCORL, RP11-353N4.5, FAM149B1, AC000367.1, GDAP2, STPG4, CTD-2026D20.3, CCT6A3P, RP11-755J8.1, ZNF19, BET1, RP11-453N18.1, CCDC175, TBC1D31,
PDXDC2P, ZNF280D, SLC25A53, NUDT6, KRABD4, PIGBOS1, DTWD1, PARG, FNTA, SCLT1, LRRC37BP1, CYP20A1, MAP3K13, FAM133B, MTAP, PTPN2, RP11-295P9.13, LRRC37B, RP11-381O7.3, RP11-646I6.3, ZNG1A, ASCC1, LIN7C, ZNF37A, RP11-1023L17.1,
LMLN, GAN, DRC9, ZNF225, TMEM260, STK4, CR848007.2, CHM, HAPSTR1, KIN, RP11-705C15.2, RNASEL, CEP295, CECR7, UBE3D, GPATCH11, TSTD3P, ZNF484, IQUB, ERVFRD-1, RP11-515E23.1, MCM9, RP11-12A20.7, ZNF718, IFT88,
C5orf63, RP11-330M2.4, NUP35, SAXO2, TIGD1, INTS6, ALG14, AC005176.2, PRIM2, ANKRD20A17P, ZNF614, CEP164P1, KNOP1, TAB3, SDCCAG8, ZNF891, ZFP30, TAOK1, TAS2R12P, ZNF470, ZNF490, TRMT5, FER, DPH6, ZNF200,
CCDC148, ABRAXAS1, PAPOLG, UCHL3, FRA10AC1, C2orf69, ACSM3, TMEM209, ZNF829, RP5-1021I20.4, ALG11, CLHC1, DNAL1, IRAK1BP1, ZNF546, ZNF426, RP11-507M3.1, IGSF5, ZNF761, RPL23AP82, EPC1, CAPS2, ZNF284, SUZ12P1
